Relations of Homo sapiens TM9SF1 in MSigDB transcription factor motif sets, through Pathway Commons

TM9SF1 has its expression controlled by ELK1; GABPA; GABPB2; RFX1; STAT3; XBP1.